# JVM2

Organism: Homo sapiens
Source: Harmonizome dataset CCLE Cell Line Gene Mutation Profiles
Set type: cell line
Association: gene-cell line associations by mutation of gene in cell line
Measurement: gene mutation by hybrid capture sequencing

disease: leukemia, chronic, B cell (Cell Line Ontology, CLO_0007047)

Genes (77):
- ACACB (acetyl-CoA carboxylase beta)
- ADAM17 (ADAM metallopeptidase domain 17)
- ADAM28 (ADAM metallopeptidase domain 28)
- ADAMTS18 (ADAM metallopeptidase with thrombospondin type 1 motif 18)
- ADGRG4 (adhesion G protein-coupled receptor G4)
- AKAP12 (A-kinase anchoring protein 12)
- AKAP9 (A-kinase anchoring protein 9)
- ALPK1 (alpha kinase 1)
- CACNB2 (calcium voltage-gated channel auxiliary subunit beta 2)
- CCNB1 (cyclin B1)
- CDC42BPA (CDC42 binding protein kinase alpha)
- CDK18 (cyclin dependent kinase 18)
- CEP43 (centrosomal protein 43)
- CLTCL1 (clathrin heavy chain like 1)
- CNTN6 (contactin 6)
- CXCL12 (C-X-C motif chemokine ligand 12)
- DACH1 (dachshund family transcription factor 1)
- DAPK1 (death associated protein kinase 1)
- DYRK1A (dual specificity tyrosine phosphorylation regulated kinase 1A)
- EIF2AK1 (eukaryotic translation initiation factor 2 alpha kinase 1)
- EP300 (EP300 lysine acetyltransferase)
- EPHA6 (EPH receptor A6)
- FANCM (FA complementation group M)
- FLI1 (Fli-1 proto-oncogene, ETS transcription factor)
- FN1 (fibronectin 1)
- FYN (FYN proto-oncogene, Src family tyrosine kinase)
- FZD1 (frizzled class receptor 1)
- GRIA3 (glutamate ionotropic receptor AMPA type subunit 3)
- GUCY2C (guanylate cyclase 2C)
- HIF1A (hypoxia inducible factor 1 subunit alpha)
- HNF1A (HNF1 homeobox A)
- HSP90B1 (heat shock protein 90 beta family member 1)
- IL21R (interleukin 21 receptor)
- ILK (integrin linked kinase)
- ITPR2 (inositol 1,4,5-trisphosphate receptor type 2)
- JARID2 (jumonji and AT-rich interaction domain containing 2)
- KLK7 (kallikrein related peptidase 7)
- LIFR (LIF receptor subunit alpha)
- LRP2 (LDL receptor related protein 2)
- MAML3 (mastermind like transcriptional coactivator 3)
- MAP3K1 (mitogen-activated protein kinase kinase kinase 1)
- MAP3K14 (mitogen-activated protein kinase kinase kinase 14)
- MAP3K7 (mitogen-activated protein kinase kinase kinase 7)
- MAPKAPK3 (MAPK activated protein kinase 3)
- MIEN1 (migration and invasion enhancer 1)
- MSH3 (mutS homolog 3)
- NCAM1 (neural cell adhesion molecule 1)
- NCOA2 (nuclear receptor coactivator 2)
- NCOA3 (nuclear receptor coactivator 3)
- NEK3 (NIMA related kinase 3)
- NEK5 (NIMA related kinase 5)
- NFATC1 (nuclear factor of activated T cells 1)
- NR1H2 (nuclear receptor subfamily 1 group H member 2)
- PAX3 (paired box 3)
- PDE4DIP (phosphodiesterase 4D interacting protein)
- PDGFRA (platelet derived growth factor receptor alpha)
- PGR (progesterone receptor)
- PIGU (phosphatidylinositol glycan anchor biosynthesis class U)
- PIK3C2G (phosphatidylinositol-4-phosphate 3-kinase catalytic subunit type 2 gamma)
- PLD1 (phospholipase D1)
- POMK (protein O-mannose kinase)
- PRKDC (protein kinase, DNA-activated, catalytic subunit)
- RANBP17 (RAN binding protein 17)
- RAPGEF2 (Rap guanine nucleotide exchange factor 2)
- RECQL4 (RecQ like helicase 4)
- RET (ret proto-oncogene)
- SHH (sonic hedgehog signaling molecule)
- STAG3 (STAG3 cohesin complex component)
- STK31 (serine/threonine kinase 31)
- SULF1 (sulfatase 1)
- TGFB2 (transforming growth factor beta 2)
- TMEM123 (transmembrane protein 123)
- TNIK (TRAF2 and NCK interacting kinase)
- TNRC6B (trinucleotide repeat containing adaptor 6B)
- TP63 (tumor protein p63)
- TTN (titin)
- VEGFC (vascular endothelial growth factor C)
